# Gabazine

Organism: Homo sapiens
Source: DSigDB
Evidence: PubChem bioassay activity

Targets (3):
- CYP2D6 (cytochrome P450 family 2 subfamily D member 6 (gene/pseudogene)): Potency 3.9811 uM
- CYP2C9 (cytochrome P450 family 2 subfamily C member 9): Potency 3.1623 uM
- CYP2C19 (cytochrome P450 family 2 subfamily C member 19): Potency 0.1585 uM
